Transcription factor: ZNF770 (zinc finger protein 770)
Species: Homo sapiens
Database: ChEA3 tissue library, heart
Content: genes co-expressed with the factor in samples of this tissue

Co-expressed genes (300):
IPO7, SNRNP48, RBAK, LRPPRC, ZNF12, MOB1B, RBM27, SLC25A36, CGGBP1, PJA2, RBPJ, PEX13, PRMT3, NAA30, PPP4R3A, ARHGAP12, ZDHHC17, RAVER2, UFL1, EXOC5, NADK2, ATL2, TMEM106B, GUF1, CPNE3,
TOMM70, CAPN7, AEBP2, MAP3K7, WASL, NAPEPLD, AP5M1, SOCS4, LRRC40, NUFIP2, CCNT2, VPS54, ARL14EP, SIKE1, FAM199X, CLPX, SEPSECS, APPL1, SLC25A40, YIPF6, MARCHF6, ZBTB44, GPBP1, STYX, CASD1,
LYSMD3, IBTK, CHIC1, TRAPPC6B, IREB2, ZBED8L, XIAP, ARMC1, TRPC1, NR1D2, MSANTD4, SMAD5, THUMPD1, FMR1, FAN1, DZIP3, NBN, ATAD1, AP1AR, ZFYVE16, STT3B, PTAR1, CMTR2, TMEM170B, MTMR9,
PPP1CC, KLHDC10, RANBP6, TMEM245, SMIM13, ERMP1, ZNF33A, ZFR, FASTKD2, ELMOD2, FCHO2, YOD1, OGA, WDR48, ZBTB6, QRSL1, POLR2M, ZNF449, MAPK8, ARPP19, CLDN12, GCFC2, KIF5B, BBS10, NUDT21,
ESCO1, ZBTB26, ARL5A, ITCH, ANKRD46, TRMT13, NUP58, PURB, PHF10, MTRF1, ABHD13, THAP12, FAM8A1, ATG4C, AGTPBP1, AKAP11, ZNF84, OXR1, JMY, LIG4, DCPH1, ARFGEF1, KIF3A, RCHY1, KMT5B,
PIK3CA, AASDH, TENT2, BBX, LANCL1, ICE2, PRPF39, OTUD4, SECISBP2L, HSDL1, SLC25A46, CARNMT1, NEK1, MKLN1, OPA1, MBLAC2, SF3B1, UBXN7, PCMTD2, PMS1, EPC2, DPP8, MAP3K2, YTHDC1, CBR4,
ZBTB33, ZNF138, ZNF542P, C9orf72, NMD3, XPO1, LYPLA1, RCBTB1, CEP20, MRPS30, FAM135A, NHLRC3, PRP4K, INTS2, TRAPPC8, TTC14, KBTBD2, ZRANB2, EIF2A, DCAF17, SETDB2, ZMYM5, PTCD2, PDIK1L, EXOC1,
ETNK1, STXBP3, PPP2R5C, DUS4L, TCAIM, RNF19A, ATG5, EFCAB7, PAN3, TIGD7, OTUD6B, HECTD1, FPGT, RNF170, FHIP2A, ZYG11B, CEP57, SLC30A9, RRP15, ZNF146, ATE1, SNX13, PRELID3B, ATF2, SNAPC3,
SACM1L, NAA35, USP46, HOMER1, RAB33B, TRIM23, TADA1, RCOR3, ABRAXAS2, TFDP2, SLK, UBE2D3, SEC24B, SUZ12, FOXN2, MSI2, CUL2, CEP44, STX7, USP45, IPO8, NAPB, YME1L1, KPNA3, ZNF501,
SUDS3, SAXO6, PIK3R4, RNF139, USP38, BMPR1A, ANKMY2, KIAA1143, ZNF664, TRNT1, LZIC, KTN1, POLR2B, STAM2, ZNF518B, DCUN1D4, FBXO28, PNISR, ABCD3, SMC5, HSF2, CNOT7, TMED8, SEPTIN10, CEP85L,
C11orf58, DCLRE1A, THNSL1, EPM2AIP1, TRUB1, PLEKHF2, PRORP, ERGIC2, TRMT1L, MRPL50, U2SURP, DCTN4, SRBD1, WDSUB1, MTNAP1, EXOC8, CLK4, RPRD1A, IKZF5, ZFP91, THAP2, MAP4K3, RP11-835E18.4, RSBN1, VMA21,
DDHD2, MAP2K4, LTN1, ACTR8, KLHL15, RIC8B, PANK3, TPP2, RANBP2, NKAPD1, RLIG1, COX15, SLC35F5, ATRX, KBTBD7, ICE1, LAMTOR3, ZFYVE9, ZHX1, LMBR1, GNPDA2, BAG5, VPS36, MORC3, ZNF507
